neurotransmitter:sodium symporter activity
Mus musculus, Gene Ontology annotations

Enables the transfer of a solute or solutes from one side of a membrane to the other according to the reaction: neurotransmitter(out) + Na+(out) = neurotransmitter(in) + Na+(in).

Identifier: GO:0005328
Synonyms: sodium/neurotransmitter symporter activity
Parent terms: is a neurotransmitter transmembrane transporter activity; is a solute:sodium symporter activity
Aspect: molecular function
Evidence codes: IEA electronic annotation

Genes annotated directly (1):
- Slc6a2 (solute carrier family 6 (neurotransmitter transporter, noradrenalin), member 2): enables, IEA
